regulation of phosphate transport
Canis lupus familiaris, Gene Ontology annotations

Any process that modulates the frequency, rate or extent of phosphate transport. Phosphate transport is the directed movement of phosphate into, out of or within a cell, or between cells, by means of some agent such as a transporter or pore.

Identifier: GO:0010966
Parent terms: is a regulation of transport
Regulates: regulates phosphate ion transport
Child terms with annotated genes: regulation of sodium-dependent phosphate transport (1); regulation of phosphate transmembrane transport (1)
Aspect: biological process
Evidence codes: IEA electronic annotation

Genes annotated directly (1):
- FGF23 (fibroblast growth factor 23): involved in, IEA

Further genes annotated to more specific terms (2):
CLDN3, SFRP4
